# heme binding

Organism: Escherichia coli K-12
Source: Gene Ontology annotations
Aspect: molecular function
Evidence codes: IBA biological aspect of ancestor; IDA direct assay; IEA electronic annotation; IMP mutant phenotype; IPI physical interaction; ISM sequence model; NAS non-traceable author statement

Binding to a heme, a compound composed of iron complexed in a porphyrin (tetrapyrrole) ring.

Genes annotated directly (38):
- appC (cytochrome bd-II subunit 1): enables, IDA PMID:8626304; IBA
- bfr (bacterioferritin): enables, IDA PMID:7032515; IBA
- ccmC (cytochrome c maturation protein C): enables, IDA PMID:11384983; IEA
- ccmE (periplasmic heme chaperone): enables, IDA PMID:9712585; IEA; IBA
- ccmF (holocytochrome c synthase CcmF component): enables, IMP PMID:19629033; IMP PMID:22066495; IEA
- ccp (cytochrome c peroxidase): enables, IDA PMID:29550214; IEA; ISM PMID:17027371
- cybB (superoxide oxidase): enables, IDA PMID:29915379; IDA PMID:3510204; IBA
- cydA (cytochrome bd-I subunit 1): enables, IMP PMID:2656671; IDA PMID:3013298; IDA PMID:31604309; IMP PMID:6376497; 2 more
- cyoB (cytochrome bo3 subunit 1): enables, IDA PMID:11017202; IMP PMID:1309808; IDA PMID:6365921; IEA
- cysI (sulfite reductase, hemoprotein subunit): enables, IDA PMID:6257697; IEA
- dosC (diguanylate cyclase DosC): enables, IDA PMID:19764732; IEA
- dosP (oxygen-sensing c-di-GMP phosphodiesterase DosP): enables, IDA PMID:10704219
- dppA (dipeptide ABC transporter periplasmic binding protein): enables, IPI with heme PMID:16905647
- efeB (heme-containing peroxidase/deferrochelatase): enables, IDA PMID:16551627; IEA; IBA
- fdnI (formate dehydrogenase N subunit gamma): enables, IDA PMID:11884747
- hemW (heme chaperone HemW): enables, IDA PMID:29282292
- hmp (nitric oxide dioxygenase): enables, IDA PMID:1334413; IDA PMID:2034230; IEA
- hyaC (hydrogenase 1 cytochrome b subunit): enables, IDA PMID:23260654; IBA
- katE (catalase HPII): enables, IDA PMID:7663946; IEA; IBA
- katG (catalase/hydroperoxidase HPI): enables, IDA PMID:2223011; IEA; IBA
- msrQ (membrane-bound flavocytochrome MsrQ): enables, IDA PMID:28028176; IBA; IEA
- napC (periplasmic nitrate reductase cytochrome c protein): enables, IEA
- narI (nitrate reductase A subunit gamma): enables, IDA PMID:10504245; IDA PMID:12910261; IMP PMID:9325288
- narV (nitrate reductase Z subunit gamma): enables, ISM PMID:2233673
- nikA (Ni(2(+)) ABC transporter periplasmic binding protein): enables, IDA PMID:17411076; IEA
- nirB (nitrite reductase (NADH) large subunit): enables, IDA PMID:7030314; IEA
- nrfA (cytochrome c552 nitrite reductase): enables, IDA PMID:9593308; IEA
- nrfB (periplasmic nitrite reductase penta-heme c-type cytochrome): enables, IDA PMID:15280383; IEA
- nrfE (putative cytochrome c-type biogenesis protein NrfE): enables, IEA
- sdhC (succinate:quinone oxidoreductase, membrane protein SdhC): enables, IMP PMID:9521736
- sdhD (succinate:quinone oxidoreductase, membrane protein SdhD): enables, IMP PMID:9521736; IEA; IBA
- torC (cytochrome c menaquinol dehydrogenase TorC): enables, IDA PMID:8022286; IEA; ISM PMID:8022286
- torY (cytochrome c quinol dehydrogenase TorY): enables, IEA; ISM PMID:11004177
- yceJ (putative cytochrome b561 YceJ): enables, IBA
- ydhU (putative cytochrome YdhU): enables, IBA
- yfeX (porphyrinogen peroxidase): enables, IDA PMID:19564607; IDA PMID:22068980; IEA; IBA
- yodB (putative cytochrome b561 YodB): enables, IBA
- ypjD (cytochrome c assembly family protein): enables, IEA

Complexes and other annotated entities (4):
- CcmFH system I cytochrome c biogenesis complex: enables, IDA PMID:19629033
- CcmABCDE system I cytochrome c biogenesis complex: enables, NAS PMID:24044352
- Heme/dipeptide ABC transporter complex, mppA variant: enables, NAS PMID:16905647
- Heme/dipeptide ABC transporter complex, dppA variant: enables, NAS PMID:16905647

Identifier: GO:0020037
Synonyms: haem binding
Parent terms: is a tetrapyrrole binding
